Organism: Escherichia coli K-12
Source: Gene Ontology annotations
Aspect: biological process
Evidence codes: IMP mutant phenotype

Genes annotated directly (1):
- dsdA (D-serine ammonia-lyase): acts upstream of or within, IMP PMID:14216615

Further genes annotated to more specific terms (1):
- sad (succinate semialdehyde dehydrogenase (NAD(P)(+)) Sad)

GO term: detoxification of nitrogen compound
Any process that reduces or removes the toxicity of nitrogenous compounds which are dangerous or toxic. This includes the aerobic conversion of toxic compounds to harmless substances.
Identifier: GO:0051410
Synonyms: detoxification of nitrogenous compound
Parent terms: is a detoxification; part of response to nitrogen compound
Child terms with annotated genes: cellular detoxification of nitrogen compound (1)
